Organism: Homo sapiens
Source: Enrichr library lncHUB lncRNA Co-Expression
Set type: genes whose expression correlates most with the named gene across public RNA-seq samples
Resource: https://amp.pharm.mssm.edu/lnchub/

Genes (100):
ADM, AP2S1, AP3S1, ARSI, ATP6V0E1, AVEN, B3GNT9, B4GALT7, BGLAP, BMP1, BRMS1, C10orf55, CAPN12, CAVIN3, CCM2, CERCAM, CHPF, CHPF2, CISD2, CKAP4, CLTB, COA8, COLGALT1, COPZ2, COXFA4L2,
DRAP1, EDARADD, EHD2, FAM50A, GALNS, GPX8, HCFC1R1, HRAS, IKBIP, INAFM1, JOSD2, KCTD11, LDHA, LDLRAD2, LGALS1, LMAN2, LOXL2, MAN1B1, MED10, METRNL, MRPL17, MRPL22, MSANTD3, MTFP1, MXD3,
MYDGF, NDUFAF2, NOL3, P3H1, P3H3, P4HA1, P4HA2, PCGF1, PDLIM4, PELO, PLAU, PLAUR, PLOD1, PLOD2, PLSCR3, POFUT4, PPIC, PSMG3, RCN3, RIN1, RNF181, RPL26L1, RRAS, S100A10, SERPINH1,
SH3BGRL3, SIL1, SLC16A3, SMIM3, SNAI2, SPAG4, SPHK1, SRA1, STX4, TICAM2, TMED9, TMEM208, TMEM256-PLSCR3, TMSB10, TNFRSF12A, TNFRSF1A, TRADD, TUBB6, TXNDC17, UBE2F, UBXN11, ULBP2, VEGFC, VKORC1, YIPF5

Set: P4HA2-AS1
